# immunodeficiency 65

Organism: Xenopus laevis
Source: Alliance of Genome Resources disease annotations
Evidence codes: IEA electronic annotation

A primary immunodeficiency disease characterized by onset in early infancy of recurrent and severe viral infections, impaired cellular type I interferon response, and poor outcomes after vaccination with live attenuated vaccines that has material basis in homozygous or compound heterozygous mutation in the IRF9 gene on chromosome 14q12.

Associated genes (2):
- irf9.L (interferon regulatory factor 9 L homeolog): implicated via orthology, IEA based on IRF9 (Hsa)
- irf9.S (interferon regulatory factor 9 S homeolog): implicated via orthology, IEA based on IRF9 (Hsa)

Identifier: DOID:0111978
Synonyms: IMD65; immunodeficiency 65, susceptibility to viral infections
Parent terms: is a autosomal recessive disease; is a primary immunodeficiency disease
